positive regulation of double-strand break repair
Gallus gallus, Gene Ontology annotations

Any process that activates or increases the frequency, rate or extent of double-strand break repair.

Identifier: GO:2000781
Parent terms: is a positive regulation of DNA repair; is a regulation of double-strand break repair
Regulates: positively regulates double-strand break repair
Child terms with annotated genes: positive regulation of double-strand break repair via homologous recombination (23); positive regulation of double-strand break repair via nonhomologous end joining (7)
Aspect: biological process
Evidence codes: IBA biological aspect of ancestor; IEA electronic annotation

Genes annotated directly (2):
- FOXM1 (forkhead box M1): involved in, IBA; IEA
- SLF2 (SMC5-SMC6 complex localization factor 2): involved in, IBA

Genes annotated directly: involved in, IEA (11):
- ATM (ATM serine/threonine kinase)
- DDX11 (DEAD/H-box helicase 11)
- MGMT (O-6-methylguanine-DNA methyltransferase)
- MRE11 (MRE11 homolog, double strand break repair nuclease)
- NBN (nibrin)
- RAD50 (RAD50 double strand break repair protein)
- SIRT1 (sirtuin 1)
- SLF1 (SMC5-SMC6 complex localization factor 1)
- SPIRE1 (spire type actin nucleation factor 1)
- SPIRE2 (spire-type actin nucleation factor 2)
- TIMELESS (timeless circadian clock)

Further genes annotated to more specific terms (28):
KMT5B, VPS72, EP400, HELQ, RNF126, ACTL6A, MRGBP, BRD8, EPC2, ING3, PARP1, SKP2, HDGFRP2, SHLD3, RAD51AP1, PIAS4, WDR48, RNF8, PARP3, PRKDC, SHLD2, SMCHD1, ERCC6, ACTR2, FANCB,
RIF1, YEATS4, CREBBP
